# Eastern equine encephalitis virus C protein

Organism: Homo sapiens
Source: Enrichr library Virus-Host PPI P-HIPSTer 2020
Set type: human proteins that interact, or are predicted to interact, with a virus or viral protein
Resource: http://phipster.org/

Genes (19):
VCAM1 SRC BRCA1 YWHAQ SFN GRB2 YWHAZ TP53 STAT1 LILRB1 CUL3 CTNNB1 YWHAG YWHAE YWHAH HSP90AA1 STAT3 YWHAB F2
